microRNA set: CEP162
Species: Homo sapiens
Database: miEAA, miRTarBase mature

microRNAs (18):
hsa-miR-1245b-3p, hsa-miR-1246, hsa-miR-27a-3p, hsa-miR-27b-3p, hsa-miR-3065-3p, hsa-miR-3134, hsa-miR-329-3p, hsa-miR-362-3p, hsa-miR-383-5p, hsa-miR-3941, hsa-miR-4320, hsa-miR-513a-5p, hsa-miR-520d-5p, hsa-miR-524-5p, hsa-miR-603, hsa-miR-6504-3p, hsa-miR-6856-3p, hsa-miR-8485
